Organism: Homo sapiens
Source: Harmonizome dataset GeneRIF Biological Term Annotations
Set type: biological term
Association: gene-biological term associations from literature-supported statements describing functions of genes
Measurement: association by literature curation

Genes (29):
CD274 CD69 CD80 CD83 CD86 CYB5A FOXP3 HSPB1 IDO1 IDO2 IFNA2 IFNA21 IFNB1 IFNG IL10 IL1B IL4 IMPACT IRF3 KLRK1 MYD88 RELB RSAD2 STAT3 TDO2
TLR3 TLR9 TNF VAV1

Gene list: ido
